Gene set: ATP-dependent 3'-5' DNA helicase activity (GO:0043140)
Species: Saccharomyces cerevisiae
Database: YeastEnrichr library GO Molecular Function 2018
Set type: genes annotated to a Gene Ontology molecular function

Genes (13):
- ARP4 (Arp4p)
- MCM4 (MCM DNA helicase complex subunit MCM4)
- RVB1 (RuvB family ATP-dependent DNA helicase pontin)
- MCM7 (DNA replication licensing factor MCM7)
- ARP5 (actin-related protein ARP5)
- HMI1 (ATP-dependent 3'-5' DNA helicase)
- INO80 (chromatin-remodeling ATPase INO80)
- RVB2 (RuvB family ATP-dependent DNA helicase reptin)
- SRS2 (DNA helicase SRS2)
- ARP8 (Arp8p)
- SGS1 (ATP-dependent DNA helicase SGS1)
- HRQ1 (ATP-dependent 3'-5' DNA helicase)
- MCM6 (MCM DNA helicase complex subunit MCM6)
